Organism: Homo sapiens
Source: TargetScanHuman 8.0
Method: default predictions from seed matches in 3' UTRs; a lower score predicts stronger repression

Cumulative weighted context++ score -0.4 or lower (36):
- PCDHA10 (protocadherin alpha 10)
- PCDHA8 (protocadherin alpha 8)
- PCDHA4 (protocadherin alpha 4)
- ACVR1 (activin A receptor type 1)
- SLC30A5 (solute carrier family 30 member 5)
- MTRNR2L11 (MT-RNR2 like 11 (pseudogene))
- NLN (neurolysin)
- UBE2D2 (ubiquitin conjugating enzyme E2 D2)
- PCDHA9 (protocadherin alpha 9)
- PCDHA13 (protocadherin alpha 13)
- PCDHA5 (protocadherin alpha 5)
- CDK8 (cyclin dependent kinase 8)
- TMEM234 (transmembrane protein 234)
- DSCAML1 (DS cell adhesion molecule like 1)
- CA7 (carbonic anhydrase 7)
- PCDHA7 (protocadherin alpha 7)
- PCDHA2 (protocadherin alpha 2)
- CEP57 (centrosomal protein 57)
- MTRNR2L8 (MT-RNR2 like 8 (pseudogene))
- PCDHAC2 (protocadherin alpha subfamily C, 2)
- C15orf32 (chromosome 15 putative open reading frame 32)
- MTRNR2L1 (MT-RNR2 like 1 (pseudogene))
- PCDHA6 (protocadherin alpha 6)
- C10orf62 (chromosome 10 open reading frame 62)
- GANAB (glucosidase II alpha subunit)
- PCDHA3 (protocadherin alpha 3)
- PCDHA12 (protocadherin alpha 12)
- PCDHAC1 (protocadherin alpha subfamily C, 1)
- PCDHA11 (protocadherin alpha 11)
- PCDHA1 (protocadherin alpha 1)
- RPS2 (ribosomal protein S2)
- SPRED3 (sprouty related EVH1 domain containing 3)
- FTCD (formimidoyltransferase cyclodeaminase)
- POLDIP2 (DNA polymerase delta interacting protein 2)
- BCL7C (BAF chromatin remodeling complex subunit BCL7C)
- MTRNR2L10 (MT-RNR2 like 10 (pseudogene))

Score from -0.4 to -0.2 (70):
ANGEL1 ANKRD65 ARK2N ASIC2 ASPRV1 BEAN1 BLTP2 BMF BTG1 C1QTNF2 CHST14 CNTFR CRYBG3 CTB-58E17.5 CYGB DACT3 DDA1 FANCD2 FBXL3 GABBR2 GBA2 GDE1 GNAQ GOLGA6A GOLGA6C
GOLGA6D GOLGA6L10 GOLGA6L4 GOLGA6L9 GOLGA8A GOLGA8B GOLGA8F GOLGA8G GOLGA8J GPX8 HDDC2 IFFO2 IPPK ITSN1 LDB3 LTB4R METTL1 METTL8 MLLT10 MPST MTFR1L NETO2 NOVA1 NXF1 OLA1
POLH RAP2A RP13-996F3.5 RSPO4 SFTA3 SLC4A10 SMARCD1 SPOCK1 SRSF10 TNFRSF19 TOM1 TSC22D2 USP6 VPS13B WIZ XK ZMYM4 ZNF687 ZNF70 ZNF827

Score weaker than -0.2, or not scored (116):
ADAMTS2 AGO1 AJUBA ALG6 ANKS1A BCL11B BDP1 CCDC144A CD34 CDK14 CHERP CISD3 CLK3 CLPB CNTD1 CNTN2 COL1A1 CSNK2A1 CUL3 CUL4A DNTTIP2 EBF3 EEF1A1 EIF2B2 EIF4EBP2
ELMOD3 ELP5 EPDR1 FADS1 FGD1 FGF14 FRMPD4 G6PC3 GAREM1 GATAD2B GBX2 GOLGA6B GOLGA8H GOLGA8IP GOLGA8K GOLGA8M GOLGA8N GOLGA8O GOLGA8R GPR39 GRAMD1B GRIK3 HAUS5 HDX HECTD3
HOXA1 IGF2 IL1RAPL1 KCNH1 KCNH8 KMT2A KMT2D LAMP5 LHX1 LYRM4 MARCHF3 MATCAP1 MBD6 MEIS1 MEX3B MMADHC MMP16 MPRIP MSH5 MTUS2 MYO1D MYO5A MYO9B NRG1 NUAK1
NUP210 OTUD7B PAPLN PBX1 PCDH10 PFAS PHACTR4 PIP4K2B PPP5C PROX1 PRPS1 PSMF1 RASSF2 RBBP6 RGS9BP RP13-996F3.4 RPE RUNX1T1 SEC61A1 SEMA6D SENP1 SHISA6 SLC22A3 SLC35F2 SLC7A1
SLC7A6 SMAD9 SRSF6 SYNGR1 SYT12 TAOK1 TCF15 TCF3 TMTC3 TRAF3 UPF1 VCL VPS4A ZBTB18 ZNF638 ZNF81

microRNA family: miR-193a-5p (seed GGGUCUU)
Members: hsa-miR-193a-5p UGGGUCUUUGCGGGCGAGAUGA
